Organism: Homo sapiens
Source: Enrichr library Rummagene transcription factors
Set type: gene sets mined from supplementary tables of open-access papers
Resource: https://rummagene.com/

Genes (1292):
A2M, AACS, AADACL2, AAMP, AARS1, AASS, ABAT, ABCA3, ABCA8, ABCB1, ABCB11, ABCB9, ABCC4, ABCC6, ABCC8, ABCC9, ABCD2, ABCD3, ABCF2, ABCF2-H2BK1, ABCG5, ABCG8, ABHD5, ABI3BP, ABLIM2,
ACACA, ACAT2, ACBD7, ACKR3, ACLY, ACOT13, ACOT8, ACOT9, ACSBG2, ACSF2, ACSL5, ACSM5, ACSS3, ACTR3B, ACTR6, ACY1, ADAM28, ADAMTS17, ADAMTS5, ADD3, ADGRF5, ADIPOQ, ADIPOR2, AFMID, AGA,
AGAP3, AGPAT2, AGPAT3, AGXT2, AHNAK2, AHSA1, AIFM2, AIMP2, AK1, AK3, AK4, AK4P3, AKAP12, AKIP1, AKR1A1, ALAS1, ALCAM, ALDH1A1, ALDH1A2, ALDH6A1, ALDH9A1, ALKAL2, AMD1, AMDHD1, AMY1A,
AMY1B, AMY1C, AMY2A, AMY2B, ANG, ANGPTL4, ANK2, ANKH, ANKRD50, ANKRD9, ANLN, ANO1, ANTXR1, ANXA13, AP1S3, AP2A2, AP3S1, APBB1IP, APOA4, APOB, AQP1, AQP11, ARFGAP1, ARG2, ARHGAP11A,
ARHGEF1, ARHGEF10, ARHGEF3, ARNT2, ASB13, ASB5, ASCL1, ASF1A, ASS1, ATAD2, ATG12, ATG13, ATN1, ATP13A3, ATP1A1, ATP1B3, ATP2A2, ATP2B2, ATP6V0D2, ATP7B, AURKA, B2M, BACE2, BAG3, BAIAP2L1,
BAK1, BARD1, BAZ1A, BCHE, BCKDHB, BCL2A1, BCL2L14, BCL6, BECN1, BEND4, BHLHE40, BIRC8, BLMH, BLVRA, BMP10, BMP5, BORA, BORCS6, BPGM, BPNT1, BPNT2, BRCA1, BRF1, BRI3BP, BSG,
BST1, BTG2, BUB1, C1QTNF7, C5, C8A, CA13, CA5A, CA9, CABIN1, CACHD1, CAD, CADPS2, CALCRL, CAMK4, CAPSL, CASP8, CBR1, CC2D2A, CCDC15, CCDC50, CCDC57, CCDC66, CCDC80, CCDC82,
CCNA2, CCNB3, CCNF, CCT2, CCT4, CCT6A, CD24, CD74, CDC37L1, CDCA3, CDH2, CDHR2, CDK1, CDKN2A, CDKN2B, CDKN3, CDO1, CDT1, CEBPG, CENPC, CENPE, CENPF, CENPH, CENPI, CENPK,
CENPL, CENPN, CENPP, CENPQ, CENPU, CENPW, CEP192, CEP43, CEP55, CEP78, CEP85L, CES1, CES1P1, CFI, CHCHD5, CHIA, CHKA, CHN1, CHODL, CHORDC1, CHURC1-FNTB, CIDEC, CIRBP, CISH, CKS1B,
CLDN1, CLDN2, CLDN5, CLIP1, CMBL, CNP, COBLL1, COCH, COL14A1, COL18A1, COL1A1, COL1A2, COL24A1, COL5A1, COL5A2, COL6A2, COLEC10, COLEC11, COPS3, COQ10B, CORO2A, COX16, COX18, CP, CPED1,
CPN1, CPPED1, CPQ, CPT1A, CRAMP1, CREBRF, CRELD2, CRHBP, CRHR2, CRIP2, CRISPLD1, CRMP1, CROT, CRTC1, CRYBG3, CSAD, CSNK1G1, CTH, CTNND2, CTPS2, CTSL, CTSO, CTSV, CXCL12, CYB5R2,
CYCS, CYFIP2, CYP1A2, CYP1B1, CYP39A1, CYP4B1, CYP4V2, CYP7A1, CYP8B1, DAB1, DACT2, DBT, DCAF12, DCDC2, DCK, DCLRE1A, DCPH1, DCX, DDC, DDX24, DDX47, DDX50, DENND4A, DEPDC1, DEPDC7,
DGKQ, DGKZ, DGUOK, DHCR24, DHCR7, DHRS3, DHTKD1, DIAPH3, DIDO1, DIO2, DIO3, DKK3, DLC1, DMGDH, DNA2, DNAAF4, DNAAF5, DNAI7, DNAJA1, DNAJA4, DNAJB11, DNAJC10, DNAJC12, DNAJC25, DNAJC25-GNG10,
DOCK7, DPP4, DPY30, DRAM2, DRC7, DTL, DUS2, DUSP14, DUSP23, DYNC1I1, DYNC1LI1, DYNC2LI1, DYNLRB2, DZIP1, E2F1, E2F7, E2F8, EAF2, ECHDC2, ECHS1, ECPAS, ECT2, EDNRA, EEF2K, EGFL7,
EGFR, EHBP1, EHD3, EHHADH, EI24, ELF3, ELOVL1, ELOVL2, ELOVL5, ELOVL6, ELOVL7, ELP2, EMC3, EME1, EML4, ENPEP, ENPP2, ENTPD1, ENTREP1, EPB41, EPB41L5, EPCAM, EPHA3, EPHX1, EPHX2,
ERCC6L, EREG, ERG, ERGIC1, ESCO2, ETFDH, ETFRF1, ETNK2, ETNPPL, EVI5, EVL, EXTL3, EYA3, F11, F2, F5, FA2H, FAAP24, FABP1, FABP5, FABP5P3, FABP7, FADS1, FADS2, FAM110B,
FAM177A1, FANCG, FANCL, FASN, FAT1, FBLN1, FBLN2, FBN2, FBP2, FBRSL1, FBXL5, FBXO22, FBXO32, FCHSD2, FDFT1, FDPS, FDXR, FECH, FEN1, FGD3, FGF23, FGFR1OP2, FGFR2, FGFR3, FGFRL1,
FGGY, FHIT, FHL2, FKBP10, FKBP8, FMNL2, FN3K, FNDC3A, FNTB, FOXP2, FREM1, FRK, FRY, FSTL1, FUCA1, FYN, FZD2, FZD4, FZD5, G6PC2, GAB2, GAB4, GADD45B, GALNS, GALNT7,
GARNL3, GATD1, GATM, GBE1, GCLC, GDA, GDF2, GDPD5, GEM, GFM2, GFRA1, GFRA3, GGA1, GGPS1, GHR, GINS1, GJA1, GLDC, GLIPR2, GLRX, GLTP, GLUL, GM2A, GNB1L, GNG10,
GNG13, GNG4, GNPAT, GNPNAT1, GNPTAB, GOLIM4, GPAM, GPAT3, GPATCH4, GPBP1L1, GPLD1, GPR39, GPRC5A, GPT2, GPX3, GPX7, GPX8, GRAMD1B, GREB1L, GRIP2, GSTA1, GSTA2, GSTA3, GSTA5, GSTO1,
GSTZ1, GTF3C6, GTSE1, GUCA2B, GUCY1A1, H2AZ1, HACD2, HADHB, HAGH, HAO2, HARBI1, HASPIN, HAT1, HAUS1, HAUS3, HAUS6, HAVCR1, HDAC10, HDAC4, HDX, HELLS, HERPUD1, HEXIM1, HGF, HGFAC,
HGSNAT, HHIP, HIGD1A, HIP1R, HKDC1, HLCS, HMGCL, HMGCR, HMGCS1, HMGN3, HMOX1, HMOX2, HNMT, HNRNPDL, HOOK1, HOXA5, HPCAL1, HPS5, HPX, HS1BP3, HS3ST3A1, HSD17B10, HSD17B12, HSD17B7, HSD3B1,
HSD3B2, HSP90AA1, HSP90AA4P, HSP90AB1, HSP90AB3P, HSPA4L, HSPA8, HSPD1, HSPH1, HTATIP2, HVCN1, HYAL1, HYOU1, ID2, IDH1, IDO2, IFIH1, IFNLR1, IFT80, IGDCC4, IGF2BP2, IGFALS, IGFBP1, IGFBP2, IGSF10,
IL13RA1, IL1RAP, IL20RA, IMMP2L, IMPA2, IMPDH2, INSIG1, IQGAP2, IQSEC1, IRF1, IRF6, IRF8, IRF9, IRS2, IRS4, ISM1, ITGA1, ITGB2, ITGB5, ITGBL1, ITIH2, ITIH3, ITM2C, ITPA, IYD,
JAK1, KAT2B, KCNK5, KIAA0319L, KIAA1210, KIF15, KIF23, KIF24, KIF2C, KIF4A, KIF4B, KIZ, KLB, KLF10, KLF11, KLF9, KLHL2, KLHL25, KMO, KMT2E, KNL1, KNSTRN, KNTC1, KRT19, KXD1,
KYAT1, KYNU, LACC1, LAD1, LAMB1, LAPTM4B, LBR, LCAT, LDB2, LDLR, LECT2, LGALS2, LGALS8, LGI1, LHFPL6, LIFR, LIMK1, LIPA, LIPC, LIPG, LLPH, LMO2, LNPK, LONRF2, LONRF3,
LOX, LOXL1, LPCAT3, LPIN1, LPIN2, LPL, LRBA, LRP1, LRP2BP, LRRC17, LRRC8B, LRRFIP1, LSM1, LSM4, LSM8, LSS, LUC7L3, LUM, LY6E, LYAR, LYN, LYRM4, LYVE1, MAB21L2, MACROH2A2,
MAN1B1, MAN2A1, MANBA, MAP1LC3B, MAP1LC3B2, MAP2K2, MAP7D2, MAPK6, MAPK8IP3, MARCKSL1, MASP2, MAT1A, MATN2, MBL2, MCCC1, MCCC2, MCF2, MCF2L, MCFD2, MCM2, MCM3, MCM4, MCM5, MCM6, MCUB,
MDK, ME1, MEF2A, MELK, MELTF, MEMO1, METAP1, METTL23, MFN1, MFSD2A, MGARP, MGP, MGST3, MIS12, MKI67, MLEC, MLH1, MMACHC, MMADHC, MMP1, MND1, MOB4, MOCS1, MOG, MOGAT1,
MPC1, MPP1, MPPE1, MPPED1, MRAP, MRPL27, MSMO1, MSRB3, MT3, MTCL1, MTFR2, MTHFR, MTIF2, MTTP, MTURN, MTUS1, MVD, MXD4, MXRA8, MYBL1, MYH15, MYL4, MYO5A, NAAA, NAALADL2,
NABP1, NACA, NADK2, NAE1, NAMPT, NAPEPLD, NARF, NAT10, NAV2, NBN, NCALD, NCAM1, NCAPD3, NCAPG, NCAPH, NCEH1, NCKAP5, NDC1, NDC80, NDE1, NDFIP1, NDRG1, NEDD4, NEK2, NELFA,
NEO1, NHP2, NID1, NID2, NIM1K, NIPAL4, NIPSNAP1, NIPSNAP2, NIT2, NLK, NLN, NMI, NMRK1, NOM1, NOP14, NOP16, NOS2, NPC2, NPR3, NPTX2, NR1H4, NREP, NRXN1, NSDHL, NSFL1C,
NSMCE2, NSMCE4A, NSUN3, NT5E, NTRK2, NTSR1, NUB1, NUBP2, NUDT1, NUDT15, NUF2, NUFIP2, NUP210, NUP35, NUP42, NUP50, NUP54, NUSAP1, NXN, OAT, ODC1, OGDHL, OGN, OLA1, OLFM3,
ORAI2, ORC1, OSGIN1, PA2G4, PACRG, PAFAH2, PAH, PAICS, PANK3, PAPSS2, PAQR7, PARP14, PBK, PCBP2, PCDHGA2, PCMTD1, PCNA, PCYOX1, PCYT2, PDCD4, PDE5A, PDGFRA, PDGFRL, PDHA1, PDHB,
PDHX, PDK4, PDLIM1, PECAM1, PEMT, PEX1, PEX10, PEX6, PFKL, PGM2, PGP, PHACTR2, PHKG1, PHLDA2, PHLDB2, PHYHD1, PID1, PIGC, PIK3CG, PIK3IP1, PIM3, PIP5K1B, PISD, PKD2, PKP2,
PLA1A, PLA2G7, PLEKHA3, PLEKHG1, PLIN2, PLK1, PLK2, PLK4, PLPP3, PLXNA4, PM20D2, PNISR, PNPLA3, PNRC1, PNRC2, POF1B, POLDIP2, POLG2, POR, POSTN, PPA1, PPARA, PPARG, PPARGC1A, PPAT,
PPFIBP2, PPIL1, PPM1K, PPP2R3A, PPP4R2, PPP4R3B, PRC1, PRELID1, PRELID3A, PRELID3B, PRKCE, PRKX, PRKY, PRMT3, PRNP, PROC, PROM1, PROX1, PROZ, PRR11, PRRG1, PRSS35, PSAT1, PSEN2, PSMD3,
PSME3, PSPH, PTER, PTGDS, PTGER4, PTGR2, PTH1R, PTN, PTPN11, PTPRR, PTTG1, PTTG2, PTTG3P, PXDC1, PXDN, PYCR2, QPCT, QSOX2, RAB11FIP4, RAB39B, RAB8A, RABGAP1L, RACGAP1, RAD1, RAD18,
RAD51, RANBP10, RANGAP1, RAPGEF1, RAPGEF4, RASD1, RASGEF1A, RB1, RBM15B, RBM43, RBM5, RBX1, RCL1, RDH12, REEP3, REPS2, RERG, RET, RFC3, RGN, RHAG, RHEB, RHOB, RHOF, RHOJ,
RHOQ, RIF1, RIN2, RIOK1, RIPK3, RMI1, RNF144A, RNF34, ROBO2, RORA, RP2, RPA2, RPA3, RPL22L1, RPP25L, RPS14, RRBP1, RRM1, RRM2, RSPO3, RTN4, RUMY1, RUMY2, RUMY3, RUMY4,
RWDD3, RYBP, S100A10, S100Z, SACK1D, SACM1L, SALL1, SAMD11, SAR1B, SARDH, SARM1, SCAP, SCARB2, SCCPDH, SCD, SCG5, SCPEP1, SDAD1, SDCBP, SDF2L1, SEBOX, SEC14L2, SEC31B, SEC61B, SEC61G,
SECISBP2L, SEL1L3, SELENBP1, SELENOI, SELENOP, SEMA3D, SEMA6A, SEMA6D, SERINC5, SERPINA3, SERPINF1, SERPINF2, SERTAD2, SFRP1, SFRP2, SGK1, SGO1, SGPP2, SGTB, SH3BP5, SH3KBP1, SH3TC1, SH3YL1, SHANK2, SHF,
SHPK, SHROOM1, SHROOM2, SIKE1, SIRT1, SIRT5, SKA3, SLBP, SLC12A2, SLC13A3, SLC16A1, SLC16A2, SLC17A9, SLC1A4, SLC20A2, SLC22A5, SLC25A21, SLC25A28, SLC25A30, SLC25A32, SLC25A47, SLC26A5, SLC27A4, SLC2A10, SLC2A12,
SLC2A14, SLC2A3, SLC30A5, SLC38A2, SLC38A4, SLC40A1, SLC41A2, SLC44A1, SLC44A3, SLC47A1, SLC47A2, SLC51A, SLC51B, SLC6A4, SLC71A1, SLC7A10, SLC7A2, SLC7A5, SLC7A6, SLC9A6, SLC9A7, SLCO1A2, SLCO1B1, SLCO1B3, SLCO1B7,
SLCO2B1, SLIT3, SMARCA1, SMARCA5, SMARCD3, SMC2, SMC4, SMC5, SMCO4, SMIM5, SMPDL3A, SMS, SMYD2, SNRPA1, SNX10, SNX11, SNX20, SNX7, SOCS3, SOD3, SOX17, SOX8, SPATA20, SPI1, SPOPL,
SPR, SQLE, SREBF2, SRGAP1, SRPRA, SRSF5, ST3GAL1, ST8SIA5, STAB2, STARD4, STARD5, STAU2, STC2, STEAP3, STK17B, STON1, STON1-GTF2A1L, STYK1, SUCO, SULT1B1, SUN1, SUPT3H, SVIL, SYDE2, SYNE2,
SYNGR2, SYPL1, TADA2A, TBC1D30, TBC1D8, TBC1D9, TBPL1, TC2N, TCEA2, TCF21, TCIRG1, TCTN2, TDO2, TERF1, TESC, TET2, TF, TFCP2L1, TFPI, TGFBR3, THAP12, THBS4, THPO, TICRR, TIMP2,
TIMP3, TIPARP, TK1, TKFC, TLCD1, TM4SF4, TMCC2, TMED7, TMED7-TICAM2, TMEM183A, TMEM183BP, TMEM26, TMEM35B, TMEM37, TMEM42, TMEM53, TMEM62, TMEM64, TMPRSS6, TNFRSF11A, TNFRSF1B, TNFRSF21, TNFSF10, TNIP2, TNK2,
TOP2A, TOP3A, TOR1B, TP53RK, TPMT, TPPP, TPRA1, TPX2, TRAF7, TRANK1, TRAPPC10, TRIB2, TRIM14, TRIP11, TRIP13, TRPM1, TRPM7, TSPAN13, TSPAN7, TSPAN8, TSR1, TTC3, TTC32, TTC39B, TTK,
TTLL2, TULP3, TUT7, TWIST2, TXNDC9, TXNL1, TYMS, UBALD1, UBE2K, UCHL1, UCK2, UFM1, UGP2, UGT1A1, UHRF1, ULK2, URB1, URB2, USP2, USP44, USP5, UTP15, VASN, VAV3, VEZT,
VKORC1L1, VNN1, VPS13D, VPS26B, VSNL1, WAPL, WASHC2A, WASHC2C, WASHC3, WBP2, WDFY2, WDFY3, WDR1, WDR77, WEE1, WNT11, WWOX, WWP1, XDH, XIAP, XPO4, YME1L1, YPEL1, YPEL2, ZBTB16,
ZCCHC2, ZDHHC2, ZDHHC21, ZEB2, ZFAND2A, ZHX1, ZMYND11, ZNF217, ZNF462, ZNF521, ZNG1A, ZNG1B, ZNG1C, ZNG1E, ZNG1F, ZYG11B, ZZEF1

Gene set: PMC6151027-12864 2018 5080 MOESM3 ESM.xlsx-Embryo-Hatchling 1272 AR-DEGs-Symbol AR
Study: PMC6151027
